# positive regulation of exit from mitosis

Organism: Schizosaccharomyces pombe
Source: Gene Ontology annotations
Aspect: biological process
Evidence codes: EXP inferred from experiment; IGI genetic interaction; IMP mutant phenotype

Any process that activates or increases the rate of progression from anaphase/telophase (high mitotic CDK activity) to G1 (low mitotic CDK activity).

Genes annotated directly (4):
- cdc2 (cyclin-dependent protein kinase Cdk1/Cdc2): involved in, IMP PMID:16950791
- clp1 (Cdc14 family protein phosphatase Clp1): involved in, IGI with nda3 PMID:16950131; IMP PMID:18418059; EXP PMID:34133210
- dis2 (type 1 serine/threonine-protein phosphatase catalytic subunit Dis2): involved in, EXP PMID:34133210
- hcn1 (anaphase-promoting complex TPR lobe accessory factor subunit Hcn1/Apc12): involved in, IMP PMID:16950791

Identifier: GO:0031536
Synonyms: up regulation of exit from mitosis; up-regulation of exit from mitosis; upregulation of exit from mitosis
Parent terms: is a regulation of exit from mitosis; is a positive regulation of mitotic cell cycle phase transition
Regulates: positively regulates exit from mitosis
